cysteine desulfurase activity
Bos taurus, Gene Ontology annotations

Catalysis of the reaction: L-cysteine + [enzyme]-cysteine = L-alanine + [enzyme]-S-sulfanylcysteine.

Identifier: GO:0031071
Parent terms: is a sulfurtransferase activity
Aspect: molecular function
Evidence codes: IEA electronic annotation

Genes annotated directly (1):
- NFS1 (NFS1 cysteine desulfurase): enables, IEA
